microRNA set: GO0051099 positive regulation of binding
Species: Homo sapiens
Database: miEAA, miRWalk GO mature

microRNAs (7):
hsa-miR-100-5p hsa-miR-125a-5p hsa-miR-138-5p hsa-miR-218-5p hsa-miR-34a-5p hsa-miR-615-3p hsa-miR-616-3p
